Organism: Homo sapiens
Source: miEAA, GO Annotations indirect mature

microRNAs (62):
- hsa-miR-503-5p
- hsa-miR-940
- hsa-miR-32-5p
- hsa-miR-631
- hsa-miR-6511a-5p
- hsa-miR-1294
- hsa-miR-4722-5p
- hsa-miR-15b-5p
- hsa-miR-376b-3p
- hsa-miR-339-5p
- hsa-miR-711
- hsa-miR-1910-3p
- hsa-miR-6134
- hsa-miR-195-5p
- hsa-miR-6838-5p
- hsa-miR-34b-3p
- hsa-miR-146b-5p
- hsa-miR-92b-3p
- hsa-miR-4325
- hsa-miR-890
- hsa-miR-4524b-5p
- hsa-miR-6499-3p
- hsa-miR-192-5p
- hsa-miR-103b
- hsa-miR-3612
- hsa-miR-92a-3p
- hsa-miR-376a-3p
- hsa-miR-6808-5p
- hsa-miR-1292-3p
- hsa-miR-335-5p
- hsa-miR-6500-3p
- hsa-miR-1827
- hsa-miR-550a-5p
- hsa-miR-4524a-5p
- hsa-miR-2467-3p
- hsa-miR-93-5p
- hsa-miR-103a-3p
- hsa-miR-25-3p
- hsa-miR-7703
- hsa-miR-6516-5p
- hsa-miR-424-5p
- hsa-miR-363-3p
- hsa-miR-3661
- hsa-miR-4535
- hsa-miR-377-5p
- hsa-miR-1247-3p
- hsa-miR-4768-3p
- hsa-miR-4257
- hsa-miR-455-3p
- hsa-miR-215-5p
- hsa-miR-497-5p
- hsa-miR-650
- hsa-miR-3614-5p
- hsa-miR-6893-5p
- hsa-miR-7854-3p
- hsa-miR-6086
- hsa-miR-367-3p
- hsa-miR-4649-3p
- hsa-miR-16-5p
- hsa-miR-15a-5p
- hsa-miR-4776-5p
- hsa-miR-646

microRNA set: Wnt receptor catabolic process (GO:0038018)
